Organism: Homo sapiens
Source: Rat Genome Database disease ontology annotations
Evidence codes: EXP inferred from experiment; IAGP association of genotype and phenotype

Genes annotated directly (1):
- TP63 (tumor protein p63): EXP from CTD PMID:15748593; IAGP from ClinVar; IAGP from OMIM; 5 more

Disease: Rapp-Hodgkin syndrome
An ectodermal dysplasia characterized by abnormal development of ectodermal tissues including the skin, hair, nails, teeth and sweat glands and anhidrotic ectodermal dysplasia with cleft lip/palate.
Identifier: DOID:0060330
Synonyms: anhidrotic ectodermal dysplasia with cleft lip/palate; ectodermal dysplasia, Rapp-Hodgkin type; ectodermal dysplasia syndrome, Rapp-Hodgkin type; RHS
Parent terms: is a autosomal dominant disease; is a ectodermal dysplasia; is a syndrome; is a cleft palate; is a cleft lip
